# error-prone translesion synthesis

Organism: Dictyostelium discoideum
Source: Gene Ontology annotations
Aspect: biological process
Evidence codes: IBA biological aspect of ancestor; IEA electronic annotation

The conversion of DNA-damage induced single-stranded gaps into large molecular weight DNA after replication by using a specialized DNA polymerase or replication complex to insert a defined nucleotide across the lesion. This process does not remove the replication-blocking lesions and causes an increase in the endogenous mutation level. For example, in E. coli, a low fidelity DNA polymerase, pol V, copies lesions that block replication fork progress. This produces mutations specifically targeted to DNA template damage sites, but it can also produce mutations at undamaged sites.

Genes annotated directly (4):
- DDB_G0287149 (UMUC-like DNA-repair protein): involved in, IBA
- DDB_G0269072 (hypothetical protein): involved in, IEA
- polZ (DNA polymerase zeta catalytic subunit): involved in, IBA
- DDB_G0278367 (hypothetical protein): involved in, IBA

Identifier: GO:0042276
Synonyms: mutagenic PRR
Parent terms: is a translesion synthesis
